MATK (megakaryocyte-associated tyrosine kinase)
Homo sapiens, KEA3, prePPI library

Content: binding partners predicted by PrePPI

Interacting proteins (695):
HUNK, MARK2, TNK2, IL12RB1, FLT3, ZMIZ1, DNAJA3, NEK10, CTTN, CDK11A, LEF1, MAP3K6, HRAS, NPM1, CSNK1A1L, JUN, AMHR2, DDR1, BTK, PDPK1, DAPK1, COQ8B, EP300, PRSS3, GRB2,
ARHGAP4, AKT3, PDGFA, PTPRN, CLK4, SGK3, MASP2, FOXG1, KSR1, NACC2, MOK, MAPK11, NIM1K, CAPNS1, GSK3A, NCKIPSD, NF2, GZMB, SH2D7, GNAO1, HIPK3, STRADA, MAP3K21, PNCK, PTPN23,
IRAK4, MTOR, PRKD1, TCIRG1, CALR, PRKD3, PSKH2, RPS6KL1, PIM2, MOS, SOCS1, HGS, HOXA3, HTT, FAM110A, MAPK8IP3, LHX1, OBSCN, LMTK1, NTRK2, FYB1, BMPR2, CDKN1A, TRAF6, ERN2,
CDC42BPG, CAMKK1, STK3, LMTK3, RHOA, CCKBR, CDK16, HAND1, EPHB4, SH2B2, DLL3, LYN, WEE2, HNF1A, MAPK8IP2, RPS6KA5, DBNL, IL6ST, CD5, GLI2, TIE1, TBCK, AURKC, CDK5, PAK6,
CILK1, TGFB1, MESP1, SHB, EGR4, MST1R, MARK1, CSNK1E, TRIM15, CCND3, RBBP4, BCR, AKT1, SH3RF3, INSR, ELAVL1, TLK2, DVL2, FOXF1, PRKAR1B, OSR1, BRAF, ABL2, BUB1B, CSF3,
HNRNPA2B1, EPHB2, MIF, PRKY, PRKACA, PTK2B, CCNG1, CNPPD1, S1PR2, SIK3, PTCH1, PHETA1, FER, VAV2, PRKG2, AR, PSTPIP1, DAPK3, FGFR2, PSMD4, STAT5A, DOCK1, TEX14, WNK2, MAP4K1,
EPHA4, MAP4K5, GRK4, TLX2, PRKACB, MAST4, SCYL1, ITGA4, FOSL1, GDF11, LHX5, ARHGEF16, PRKCI, GRK5, SRPK2, CUL3, CIT, NEK9, GNAI2, PLK2, EPHA7, BUB1, PRKCG, MERTK, CDC7,
TSSK2, JAK3, TRIM28, FGF3, TXNRD1, KDM6B, BRCA1, CHUK, DOCK2, CLK3, CDC37, IGSF8, CCNG2, IRAK3, GAB3, CSNK2A1, GRAP2, MAP3K4, CHRD, CAMK2D, MAP3K13, PKDCC, TSSK3, EPOR, MNMIP1,
EZR, CD6, GRK1, MAPK14, ERBB4, PLK1, TAOK3, OTOR, ROR2, HDAC2, CSNK2B, SNAI2, FOXC1, APP, ROCK1, SRMS, HCK, PLK3, NOTCH1, STAT1, HSP90AA1, TP63, TRIB1, CDK8, JAK1,
NRBP2, FGFR3, MAP3K5, BMP7, MAP3K20, NEK8, CCNB1, RPS6KA3, NEK3, TEC, MASTL, GAB1, CDK15, SH3TC1, B4GALT1, TYK2, VIP, LATS2, EPHB6, KDR, CNTFR, PAK3, RPS6KA4, ACVR1C, CTNNB1,
PDX1, CDK14, FN1, CDKL3, ARAF, DRD2, TBX6, LATS1, LRRK1, DLGAP2, NRBP1, LIMK2, KLF4, HMGB2, AMH, MINK1, SBK2, PRKX, PTPRC, GRK6, CCNY, CBARP, DNAJA2, BORCS6, CDK11B,
PHKG2, RIPK3, CAPN1, MYLK, SIK1, CARD11, MIA2, RPS6KB2, TP73, ALK, DDR2, MAP2K1, BCL9L, PKN1, CBLB, FOXE3, ACVR2A, FOXO1, CDK5R2, PAK5, CAMK1D, MAP3K9, VCAM1, MAP4K4, PDGFRA,
IGF1, NODAL, ACTA1, ADRB2, TGFBR2, BMX, ERN1, DOCK5, HRH3, FGFR1, BLK, RIN3, EPHA8, MAP3K1, CUL1, CCNP, TESK2, PRKD2, MYLK2, SHROOM3, KIT, FRK, POMK, CASK, HSF4,
LRRK2, STAC2, DYRK1A, KSR2, STK40, SUMO2, CDK9, CDKN2A, C1QTNF4, NLK, INPPL1, DYRK1B, DOCK3, PRTN3, PTK2, MAP2K2, DMPK, DCLK2, FASLG, ILK, ULK1, STK4, CDK4, CDK20, FGR,
TTBK1, EPHA5, GUCY2D, FUT8, CSF1R, TENM1, STK38L, CSNK1A1, SCYL2, COQ8A, GNAS, MAP3K10, BRSK1, CCNA2, WAS, PDZD4, IKBKE, SOX8, TYRO3, PRKCH, AURKA, BMPR1A, PKMYT1, CDK6, MAPK15,
CEBPA, CDK1, MAPKAPK5, CDK5R1, PRKCB, IRAK1, MAPK6, AAK1, MAST1, CAMK1G, GZMH, KLK4, RYK, MAP2K6, ITCH, CDKL2, MESP2, TSSK4, CAMKK2, IGF1R, MYC, GHRHR, PHIP, AHI1, FOSL2,
SIRT1, CAMKV, DRD3, SIK2, FRS3, FGF6, ROS1, SH2D4B, CCND2, RARA, STK38, PRAG1, ECSIT, ARRB2, NACC1, CAMK4, NUAK2, NUP133, WNT3A, MYOD1, STK36, EPHA6, ULK4, FLT1, RIPK2,
PRKCD, ABI1, STYK1, STKLD1, SH2D2A, TNK1, ERBB3, SHH, LIMK1, FOXH1, CTRB1, SBK1, PRKAA2, FYN, KLK6, GSK3B, NR4A3, PSKH1, TCF7L1, NOTCH4, TRIB3, BTRC, GRK3, MET, GAB2,
SMAD2, INPP5D, PKN3, STAT5B, GBX2, YES1, SHC1, SLA, HDAC4, DYRK4, STUB1, SYK, STK32A, RND2, GRB10, GHRH, MAPK1, MAP4K3, LTK, ZAP70, MAPK4, ERBB2, TCF21, RECQL4, GZMA,
FGFR4, MAP3K14, KALRN, PRKACG, RPS6KA1, PAK4, BRSK2, MFGE8, NCOR2, ITGB3, PTK7, TP53, FES, CAMK2B, AGER, ULK3, MESD, TLK1, OVOL1, CSK, ABL1, CCND1, MAP2K7, CSNK1G2, NPR1,
MAP3K8, NRAS, ATM, HIPK1, TGFBR1, IRS2, HSP90AB1, TSSK6, RAC2, CD3E, EPHA1, ESR1, CHRM1, SOCS3, PXN, CDK13, CDKL4, MARK3, MKNK2, ACVRL1, PAK1, CLEC11A, LCK, AURKB, STK32C,
MYLK3, MAP3K7, MAST2, NCK2, ASPH, STK11, SMARCA2, HES7, EPHB1, HOXD13, RPS6KB1, TCF15, NTRK1, CSNK2A2, SMAD4, IRAK2, MAP2K3, DCLK1, PLK5, FOXC2, GRK2, POU3F2, PPP2CA, TRIB2, FGF4,
CDK10, SOX2, NKX2-3, SH3BP2, TAOK2, CDC42BPA, GRK7, MAST3, RAPGEF1, PPP1R16A, TBX18, STK25, PRP4K, IKZF1, RPS6KC1, GLP2R, NCK1, CMA1, TXK, PLPPR3, GUCY2C, EGFR, EPHB3, VRK3, TBXT,
MAP2K5, TNIK, NTRK3, PDGFRB, CAMK1, WNT3, TLX1, BCAR1, PRKAR2A, ITK, KLK5, ABI3, TBX3, PRKAA1, INSRR, DAPK2, CACNA1A, EPHA10, HIPK4, ACVR2B, SPEG, TEK, SRPK1, NUAK1, PTCH2,
DLG3, PTK6, ROCK2, CDKL1, STAT3, CDC42BPB, HDAC1, SMAD1, DIPK1B, TSPY2, DCLK3, IKZF3, SQSTM1, HCLS1, PRKCQ, PRKAR1A, MAP4K2, STK32B, NOXA1, EWSR1, CDK18, GNB2, LMTK2, RET, SGK2,
NTN1, MAPK8IP1, KLK7, ARHGAP10, SFRP2, RELA, SRC, TSPAN32, ACVR1, STAC3, SH3GLB2, PRKCZ, SNCA, MAP3K2, EEF2K, JAK2, BCL2, CDK2, CD2AP, SMAD3, CTSG, MAPKAPK2, HIPK2, FGF18, STK35,
EOMES, CAMK2A, PAK2, MAP3K3, CLK2, EPHA2, MELK, MAPKAPK3, CD81, SHANK3, PRKCE, PLK4, SLK, MAP3K11, RIPK1, MAPK3, ROR1, CAMK2G, SH2D5, PHKG1, GNAT1, CHEK1, WNK3, RHOG, SASH3,
AXL, CD36, TTBK2, PRKCA, TCF3, MDM2, TAOK1, TRAF2, PIK3R4, IRS1, TSSK1B, CCK, SLAMF1, FLT4, RAF1, CSNK1G1, MUSK, CSNK2A3, AKT2, PIM3
